GO term: positive regulation of release of cytochrome c from mitochondria
Species: Sus scrofa
Database: Gene Ontology annotations
Description: Any process that increases the rate, frequency or extent of release of cytochrome c from mitochondria, the process in which cytochrome c is enabled to move from the mitochondrial intermembrane space into the cytosol, which is an early step in apoptosis and leads to caspase activation.
Identifier: GO:0090200
Parent terms: is a positive regulation of organelle organization; is a regulation of release of cytochrome c from mitochondria
Regulates: positively regulates release of cytochrome c from mitochondria
Aspect: biological process
Evidence codes: IBA biological aspect of ancestor; IEA electronic annotation; ISS sequence or structural similarity

Genes annotated directly (5):
- MLLT11 (MLLT11 transcription factor 7 cofactor): involved in, ISS; IBA; IEA
- FAM162A (family with sequence similarity 162 member A): involved in, IBA; IEA
- BID (BH3 interacting domain death agonist): involved in, ISS; IBA; IEA
- HRK (harakiri, BCL2 interacting protein): involved in, IBA; IEA
- BBC3 (BCL2 binding component 3): involved in, IEA; IBA

Genes annotated directly: involved in, IEA (7):
- BAD (BCL2 associated agonist of cell death)
- BAX (BCL2 associated X, apoptosis regulator)
- BCL2L11 (BCL2 like 11)
- BNIP3 (BCL2 interacting protein 3)
- MMP9 (matrix metallopeptidase 9)
- PINK1 (PTEN induced kinase 1)
- PLAUR (plasminogen activator, urokinase receptor)
